# Human rhinovirus A94 2A

Organism: Homo sapiens
Source: Enrichr library Virus-Host PPI P-HIPSTer 2020
Set type: human proteins that interact, or are predicted to interact, with a virus or viral protein
Resource: http://phipster.org/

Genes (12):
- ARHGEF4 (Rho guanine nucleotide exchange factor 4)
- GRB2 (growth factor receptor bound protein 2)
- SFN (stratifin)
- SRC (SRC proto-oncogene, non-receptor tyrosine kinase)
- STAT1 (signal transducer and activator of transcription 1)
- STAT3 (signal transducer and activator of transcription 3)
- YWHAB (tyrosine 3-monooxygenase/tryptophan 5-monooxygenase activation protein beta)
- YWHAE (tyrosine 3-monooxygenase/tryptophan 5-monooxygenase activation protein epsilon)
- YWHAG (tyrosine 3-monooxygenase/tryptophan 5-monooxygenase activation protein gamma)
- YWHAH (tyrosine 3-monooxygenase/tryptophan 5-monooxygenase activation protein eta)
- YWHAQ (tyrosine 3-monooxygenase/tryptophan 5-monooxygenase activation protein theta)
- YWHAZ (tyrosine 3-monooxygenase/tryptophan 5-monooxygenase activation protein zeta)
